Compound: PD228185
Species: Homo sapiens
Database: Probes & Drugs

Targets (6):
- ADRB2 (adrenoceptor beta 2): biochemical pActivity 5.68
- LMNA (lamin A/C): biochemical pActivity 5.1
- MAPT (microtubule associated protein tau): biochemical pActivity 4.8
- POLB (DNA polymerase beta): biochemical pActivity 4.05
- RECQL (RecQ like helicase): biochemical pActivity 4.65
- TSHR (thyroid stimulating hormone receptor): biochemical pActivity 4.7
